amino acid:sodium symporter activity
Xenopus laevis, Gene Ontology annotations

Enables the transfer of a solute or solutes from one side of a membrane to the other according to the reaction: amino acid(out) + Na+(out) = amino acid(in) + Na+(in).

Identifier: GO:0005283
Synonyms: sodium/excitatory amino acid symporter activity; sodium:amino acid symporter activity
Parent terms: is a amino acid:monoatomic cation symporter activity; is a solute:sodium symporter activity
Child terms with annotated genes: neutral L-amino acid:sodium symporter activity (3); gamma-aminobutyric acid:sodium:chloride symporter activity (3); alanine:sodium symporter activity (1)
Aspect: molecular function
Evidence codes: IEA electronic annotation

Genes annotated directly (2):
- slc6a9.S (solute carrier family 6 member 9 S homeolog): enables, IEA
- slc6a9.L (solute carrier family 6 member 9 L homeolog): enables, IEA

Further genes annotated to more specific terms (5):
- slc6a1.S (solute carrier family 6 (neurotransmitter transporter), member 1 S homeolog)
- slc6a1l.S (solute carrier family 6 (neurotransmitter transporter), member 1 like S homeolog)
- slc6a5.S (solute carrier family 6 member 5 S homeolog)
- slc6a12.L (solute carrier family 6 (neurotransmitter transporter), member 12 L homeolog)
- slc38a7.L (solute carrier family 38 member 7 L homeolog)
